GO term: neuronal stem cell division
Species: Macaca mulatta
Database: Gene Ontology annotations
Description: The self-renewing division of a neuronal stem cell.
Identifier: GO:0036445
Synonyms: NSC division
Parent terms: is a somatic stem cell division
Aspect: biological process
Evidence codes: IEA electronic annotation

Genes annotated directly (1):
- FUT9 (fucosyltransferase 9): involved in, IEA
